Organism: Mus musculus
Source: Alliance of Genome Resources curated wild-type expression
Aspect: anatomical structure

Genes expressed here (46):
- Pecam1 (platelet/endothelial cell adhesion molecule 1): (TS15, immunohistochemistry) PMID:10973481; (TS15, immunohistochemistry) PMID:12101226; 2 more
- Itgb3 (integrin beta 3): (TS23, immunohistochemistry) PMID:9916011
- Vcam1 (vascular cell adhesion molecule 1): (TS23, immunohistochemistry) PMID:9916011
- Itgav (integrin alpha V): (TS23, immunohistochemistry) PMID:9916011
- Nme1 (NME/NM23 nucleoside diphosphate kinase 1): (TS19, knock-in reporter) PMID:12848338
- Met (met proto-oncogene, receptor tyrosine kinase): (TS13, RNA in situ) PMID:33455972
- Tet3 (tet methylcytosine dioxygenase 3): (TS26, RNA in situ) PMID:29108636
- Itga4 (integrin alpha 4): (TS15, immunohistochemistry) PMID:7526952
- Dusp9 (dual specificity phosphatase 9): (TS14, RNA in situ) PMID:11988087; (TS16, RNA in situ) PMID:11988087; 1 more
- Brpf1 (bromodomain and PHD finger containing, 1): (TS15, knock-in reporter) PMID:25773539
- Pdgfb (platelet derived growth factor subunit B): (TS20, immunohistochemistry) PMID:7588258
- Postn (periostin, osteoblast specific factor): (TS15, RNA in situ) PMID:15907457
- Fn1 (fibronectin 1): (TS15, immunohistochemistry) PMID:7526952
- Grb10 (growth factor receptor bound protein 10): (TS22, immunohistochemistry) PMID:19833122; (TS25, immunohistochemistry) PMID:19833122; 1 more
- Tet2 (tet methylcytosine dioxygenase 2): (TS26, RNA in situ) PMID:29108636
- Itgb1 (integrin beta 1 (fibronectin receptor beta)): (TS23, immunohistochemistry) PMID:9916011
- Esx1 (extraembryonic, spermatogenesis, homeobox 1): (TS17, RNA in situ) PMID:10973481; (TS15, RNA in situ) PMID:10973481
- Cd34 (CD34 antigen): (TS19, immunohistochemistry) PMID:26206421; (TS15, immunohistochemistry) PMID:20980401
- Dlx3 (distal-less homeobox 3): (TS13, RNA in situ) PMID:9874789
- Plac1 (placental specific protein 1): (TS13, RNA in situ) PMID:10995572; (TS17, RNA in situ) PMID:10995572; 1 more
- Hgf (hepatocyte growth factor): (TS13, RNA in situ) PMID:33455972
- Commd1 (COMM domain containing 1): (TS13, RNA in situ) PMID:17371845
- Kmt5a (lysine methyltransferase 5A): (TS13, immunohistochemistry) PMID:37307441
- Tet1 (tet methylcytosine dioxygenase 1): (TS26, RNA in situ) PMID:29108636
- Kit (Kit proto-oncogene receptor tyrosine kinase): (TS15, immunohistochemistry) PMID:20980401
- Ahnak (AHNAK nucleoprotein): (TS15, immunohistochemistry) PMID:14516657
- Nucb2 (nucleobindin 2): (TS13, immunohistochemistry) PMID:28855042
- St14 (suppression of tumorigenicity 14 (colon carcinoma)): (TS15, RNA in situ) PMID:17174946
- Gcm1 (glial cells missing homolog 1): (TS14, RNA in situ) PMID:12049764; (TS15, RNA in situ) PMID:17174946; 1 more
- Slc38a4 (solute carrier family 38, member 4): (TS13, immunohistochemistry) PMID:31570606
- Fgf2 (fibroblast growth factor 2): (TS15, RNA in situ) PMID:28244611
- Tfap2c (transcription factor AP-2, gamma): (TS17, RNA in situ) PMID:10727869
- Gjc1 (gap junction protein, gamma 1): (TS17, knock-in reporter) PMID:26916723
- Gjb3 (gap junction protein, beta 3): (TS21, knock-in reporter) PMID:17961533
- Tmed2 (transmembrane p24 trafficking protein 2): (TS13, RNA in situ) PMID:20178780
- Ascl2 (achaete-scute family bHLH transcription factor 2): (TS15, RNA in situ) PMID:14749382; (TS15, RNA in situ) PMID:10995572; 2 more
- Ctbp1 (C-terminal binding protein 1): (TS15, immunohistochemistry) PMID:12101226
- Mfge8 (milk fat globule EGF and factor V/VIII domain containing): (TS19, immunohistochemistry) PMID:26206421
- Cpe (carboxypeptidase E): (TS21, RNA in situ) PMID:17177860; (TS23, RNA in situ) PMID:17177860; 1 more
- Ctbp2 (C-terminal binding protein 2): (TS17, knock-in reporter) PMID:12101226; (TS15, immunohistochemistry) PMID:12101226
- Efnb1 (ephrin B1): (TS17, RNA in situ) PMID:10727869
- Prss8 (serine protease 8 (prostasin)): (TS15, RNA in situ) PMID:17174946
- Tgfbi (transforming growth factor, beta induced): (TS15, RNA in situ) PMID:15907457
- Epas1 (endothelial PAS domain protein 1): (TS15, RNA in situ) PMID:9545558
- Cpd (carboxypeptidase D): (TS25, RNA in situ) PMID:17177860
- Xpr1 (xenotropic and polytropic retrovirus receptor 1): (TS26, RNA in situ) PMID:31498925

Structure: chorionic plate
Identifier: EMAPA:31872
Parent terms: part of chorioallantoic placenta
